Organism: Homo sapiens
Source: Enrichr library DisGeNET
Set type: genes associated with a disease
Resource: https://www.disgenet.org

Genes (9):
- RBP5 (retinol binding protein 5)
- MMP21 (matrix metallopeptidase 21)
- PDGFRA (platelet derived growth factor receptor alpha)
- ANKRD1 (ankyrin repeat domain 1)
- ACVRL1 (activin A receptor like type 1)
- VEGFA (vascular endothelial growth factor A)
- RBP7 (retinol binding protein 7)
- SGCD (sarcoglycan delta)
- GDF1 (growth differentiation factor 1)

Gene list: Scimitar Syndrome
